Organism: Homo sapiens
Source: SMPDB, Enrichment Map gene sets

Genes (4):
BTD ACACB SPCS1 HLCS

Pathway: Biotin Metabolism
Identifier: SMP0000066
